# Long Neck

Organism: Homo sapiens
Source: Harmonizome dataset DisGeNET Gene-Phenotype Associations
Set type: phenotype
Association: gene-phenotype associations curated from genetic association studies
Measurement: genetic association by data aggregation from genome-wide association and other genetic association studies

Increased inferior-superior length of the neck. (Human Phenotype Ontology, HP_0000472)

Genes (7):
EBP, ATP7A, FLNA, EYA1, TMEM94, ASXL3, HERC1

Link: https://www.disgenet.org/browser/0/1/0/C1839816
